16(R)-HETE (HMDB04680)
Homo sapiens, Enrichr library HMDB Metabolites

Set type: enzymes and proteins linked to a metabolite
Resource: http://www.hmdb.ca/downloads

Genes (23):
- CYP3A5 (cytochrome P450 family 3 subfamily A member 5)
- CYP2C8 (cytochrome P450 family 2 subfamily C member 8)
- CYP2F1 (cytochrome P450 family 2 subfamily F member 1)
- CYP2A6 (cytochrome P450 family 2 subfamily A member 6)
- CYP2D6 (cytochrome P450 family 2 subfamily D member 6 (gene/pseudogene))
- CYP3A4 (cytochrome P450 family 3 subfamily A member 4)
- CYP4Z1 (cytochrome P450 family 4 subfamily Z member 1)
- CYP3A43 (cytochrome P450 family 3 subfamily A member 43)
- CYP2C19 (cytochrome P450 family 2 subfamily C member 19)
- CYP2A7 (cytochrome P450 family 2 subfamily A member 7)
- CYP2C9 (cytochrome P450 family 2 subfamily C member 9)
- CYP1B1 (cytochrome P450 family 1 subfamily B member 1)
- CYP1A1 (cytochrome P450 family 1 subfamily A member 1)
- CYP2A13 (cytochrome P450 family 2 subfamily A member 13)
- CYP2S1 (cytochrome P450 family 2 subfamily S member 1)
- CYP2B6 (cytochrome P450 family 2 subfamily B member 6)
- CYP2E1 (cytochrome P450 family 2 subfamily E member 1)
- CYP1A2 (cytochrome P450 family 1 subfamily A member 2)
- CYP3A7 (cytochrome P450 family 3 subfamily A member 7)
- CYP4X1 (cytochrome P450 family 4 subfamily X member 1)
- CYP19A1 (cytochrome P450 family 19 subfamily A member 1)
- CYP4B1 (cytochrome P450 family 4 subfamily B member 1)
- CYP2J2 (cytochrome P450 family 2 subfamily J member 2)
